Organism: Arabidopsis thaliana
Source: Gene Ontology annotations
Aspect: molecular function
Evidence codes: IBA biological aspect of ancestor; IDA direct assay; IEA electronic annotation; IMP mutant phenotype

Genes annotated directly (6):
- AMT1;1: enables, IDA PMID:16917981; IMP PMID:17026539; IEA; IBA
- AMT1;2: enables, IEA; IBA
- AMT1;3: enables, IMP PMID:17026539; IEA; IBA
- AMT1;4: enables, IDA PMID:19073648; IMP PMID:19073648; IEA; IBA
- AMT1;5: enables, IDA PMID:17693533; IEA; IBA
- AMT2: enables, IDA PMID:12481062; IEA; IBA

Complexes and other annotated entities (4):
- AMT1-1 - AMT1-3 heterotrimer, variant 1: enables, IMP PMID:23463773
- AMT1-1 - AMT1-3 heterotrimer, variant 2: enables, IMP PMID:23463773
- AMT1-1 homotrimer: enables, IMP PMID:17026539
- AMT1-3 homotrimer: enables, IMP PMID:17026539

GO term: ammonium channel activity
Enables the energy-independent facilitated diffusion of ammonium through a transmembrane aqueous pore or channel.
Identifier: GO:0008519
Parent terms: is a channel activity
